GO term: resolution of mitotic recombination intermediates
Species: Mus musculus
Database: Gene Ontology annotations
Description: The cleavage and rejoining of intermediates, mitotic recombination to produce two intact molecules in which genetic material has been exchanged.
Identifier: GO:0071140
Parent terms: is a resolution of DNA recombination intermediates; part of mitotic recombination
Aspect: biological process
Evidence codes: IBA biological aspect of ancestor; IEA electronic annotation; ISO sequence orthology; ISS sequence or structural similarity

Genes annotated directly (4):
- Gen1 (GEN1, Holliday junction 5' flap endonuclease): involved in, ISS; IEA; ISO
- Eme1 (essential meiotic structure-specific endonuclease 1): involved in, IEA; ISO
- Mus81 (MUS81 structure-specific endonuclease subunit): involved in, IEA; ISO
- Xrcc3 (X-ray repair complementing 3): involved in, ISS; IBA; IEA; ISO
